U2 snRNA binding
Arabidopsis thaliana, Gene Ontology annotations

Binding to a U2 small nuclear RNA (U2 snRNA).

Identifier: GO:0030620
Parent terms: is a snRNA binding
Aspect: molecular function
Evidence codes: IBA biological aspect of ancestor; IDA direct assay; IEA electronic annotation; IPI physical interaction

Genes annotated directly (6):
- LSM2 (Small nuclear ribonucleoprotein family protein): enables, IBA
- U2A' (U2 small nuclear ribonucleoprotein A): enables, IEA
- SAP130b (Cleavage and polyadenylation specificity factor (CPSF) A subunit protein): enables, IBA
- AT1G01940 (Cyclophilin-like peptidyl-prolyl cis-trans isomerase family protein): enables, IDA PMID:35262729
- AT1G13030 (sphere organelles protein-like protein): enables, IDA PMID:23320094; IPI with RNAcentral:URS0000444588_3702 PMID:23320094; IBA
- SAP130a (Cleavage and polyadenylation specificity factor (CPSF) A subunit protein): enables, IBA
